Organism: Pseudomonas aeruginosa PAO1
Source: Gene Ontology annotations
Aspect: biological process
Evidence codes: IMP mutant phenotype

Genes annotated directly (1):
- gltR (two-component response regulator GltR): involved in, IMP PMID:8830708

GO term: positive regulation of D-glucose transmembrane transport
Any process that increases the frequency, rate or extent of glucose transport across a membrane. Glucose transport is the directed movement of the hexose monosaccharide glucose into, out of or within a cell, or between cells, by means of some agent such as a transporter or pore.
Identifier: GO:0010828
Synonyms: positive regulation of glucose transmembrane transport
Parent terms: is a regulation of D-glucose transmembrane transport; is a positive regulation of transmembrane transport
Regulates: positively regulates D-glucose transmembrane transport
